# interleukin-1 receptor activity

Organism: Bos taurus
Source: Gene Ontology annotations
Aspect: molecular function
Evidence codes: IBA biological aspect of ancestor; IEA electronic annotation

Combining with interleukin-1 to initiate a change in cell activity. Interleukin-1 is produced mainly by activated macrophages and is involved in the inflammatory response.

Genes annotated directly (2):
- IL1R1 (interleukin 1 receptor type 1): enables, IEA; IBA
- IL1RAP (interleukin 1 receptor accessory protein): enables, IEA; IBA

Genes annotated directly: enables, IEA (5):
- IL36R (interleukin 36 receptor)
- IL1R2 (interleukin 1 receptor type 2)
- IL18R1 (interleukin 18 receptor 1)
- IL33R (interleukin 33 receptor)
- IL1RAPL1 (interleukin 1 receptor accessory protein like 1)

Further genes annotated to more specific terms (1):
- IL1RAPL2 (interleukin 1 receptor accessory protein like 2)

Identifier: GO:0004908
Synonyms: IL-1 receptor activity; IL-1R
Parent terms: is a cytokine receptor activity
Child terms with annotated genes: interleukin-1, type I, activating receptor activity (2); interleukin-1, type II, blocking receptor activity (2)
